Organism: Homo sapiens
Source: Enrichr library huMAP
Set type: proteins that physically interact with the named protein or belong to its complex
Resource: http://proteincomplexes.org/

Genes (30):
- RPS5 (ribosomal protein S5)
- RPS9 (ribosomal protein S9)
- RPS15A (ribosomal protein S15a)
- RPS3A (ribosomal protein S3A)
- G3BP1 (G3BP stress granule assembly factor 1)
- RPS27A (ribosomal protein S27a)
- RPL14 (ribosomal protein L14)
- RPL3 (ribosomal protein L3)
- RPL11 (ribosomal protein L11)
- DDX47 (DEAD-box helicase 47)
- RPL30 (ribosomal protein L30)
- SND1 (staphylococcal nuclease and tudor domain containing 1)
- RPL39 (ribosomal protein L39)
- RPL10 (ribosomal protein L10)
- HSP90AB1 (heat shock protein 90 alpha family class B member 1)
- RPL21 (ribosomal protein L21)
- RPS27 (ribosomal protein S27)
- RPL27A (ribosomal protein L27a)
- PES1 (pescadillo ribosomal biogenesis factor 1)
- TUFM (Tu translation elongation factor, mitochondrial)
- RPLP2 (ribosomal protein lateral stalk subunit P2)
- EIF5B (eukaryotic translation initiation factor 5B)
- RPS8 (ribosomal protein S8)
- FAU (FAU ubiquitin like and ribosomal protein S30 fusion)
- RPS3 (ribosomal protein S3)
- RPF2 (ribosome production factor 2 homolog)
- RPL3L (ribosomal protein L3 like)
- RPS20 (ribosomal protein S20)
- TSR1 (TSR1 ribosome maturation factor)
- EBNA1BP2 (EBNA1 binding protein 2)

Gene list: RPS25
